cardiac conduction system development
Homo sapiens, Gene Ontology annotations

The process whose specific outcome is the progression of the cardiac conduction system over time, from its formation to the mature structure. The cardiac conduction system consists of specialized cardiomyocytes that regulate the frequency of heart beat.

Identifier: GO:0003161
Synonyms: cardiac impulse conducting system development; heart conduction system development
Parent terms: is a cardiac muscle tissue development
Child terms with annotated genes: atrioventricular node development (8); sinoatrial node development (11); His-Purkinje system development (6)
Aspect: biological process
Evidence codes: IEA electronic annotation; IMP mutant phenotype; ISS sequence or structural similarity; NAS non-traceable author statement

Genes annotated directly (15):
- BMPR1A (bone morphogenetic protein receptor type 1A): involved in, ISS; IEA
- GJA1 (gap junction protein alpha 1): involved in, NAS PMID:26786210
- GJA5 (gap junction protein alpha 5): acts upstream of or within, ISS
- HEY1 (hes related family bHLH transcription factor with YRPW motif 1): involved in, NAS PMID:26786210
- HEY2 (hes related family bHLH transcription factor with YRPW motif 2): involved in, NAS PMID:26786210
- MSC (musculin): involved in, NAS PMID:26786210
- MSX1 (msh homeobox 1): involved in, NAS PMID:26786210
- MSX2 (msh homeobox 2): involved in, NAS PMID:26786210
- NKX2-5 (NK2 homeobox 5): acts upstream of or within, IMP PMID:15109497 | involved in, IMP PMID:27207958
- NPPA (natriuretic peptide A): involved in, NAS PMID:26786210
- NPPB (natriuretic peptide B): involved in, NAS PMID:26786210
- SCN5A (sodium voltage-gated channel alpha subunit 5): involved in, NAS PMID:26786210
- SMAD1 (SMAD family member 1): involved in, NAS PMID:26786210
- SMAD4 (SMAD family member 4): involved in, NAS PMID:26786210
- SMAD5 (SMAD family member 5): involved in, NAS PMID:26786210

Further genes annotated to more specific terms (19):
BMP4 CACNA1G DSG2 GATA4 GATA6 GJB6 HCN4 HOPX ID2 IRX3 ISL1 MAML1 MESP1 NOTCH1 NOTCH2 SHOX2 TBX18 TBX3 TBX5
